Organism: Homo sapiens
Source: Enrichr library Rare Diseases AutoRIF Gene Lists
Set type: genes associated with a disease
Resource: https://amp.pharm.mssm.edu/geneshot/

Genes (49):
- FAS (Fas cell surface death receptor)
- BID (BH3 interacting domain death agonist)
- OTUD4 (OTU deubiquitinase 4)
- STUB1 (STIP1 homology and U-box containing protein 1)
- APC (APC regulator of Wnt signaling pathway)
- MARCO (macrophage receptor with collagenous structure)
- POMC (proopiomelanocortin)
- CD40 (CD40 molecule)
- HAL (histidine ammonia-lyase)
- FTO (FTO alpha-ketoglutarate dependent dioxygenase)
- MAK (male germ cell associated kinase)
- STRADA (STE20 related adaptor alpha)
- HMGB1 (high mobility group box 1)
- BAD (BCL2 associated agonist of cell death)
- FGFR1 (fibroblast growth factor receptor 1)
- RNF216 (ring finger protein 216)
- CFD (complement factor D)
- PTS (6-pyruvoyltetrahydropterin synthase)
- USP18 (ubiquitin specific peptidase 18)
- NODAL (nodal growth differentiation factor)
- PTPN11 (protein tyrosine phosphatase non-receptor type 11)
- MBP (myelin basic protein)
- CNP (2',3'-cyclic nucleotide 3' phosphodiesterase)
- PANK2 (pantothenate kinase 2)
- POLI (DNA polymerase iota)
- SLC13A5 (solute carrier family 13 member 5)
- TNF (tumor necrosis factor)
- PAM (peptidylglycine alpha-amidating monooxygenase)
- SCD (stearoyl-CoA desaturase)
- SHOX (SHOX homeobox)
- KCNQ2 (potassium voltage-gated channel subfamily Q member 2)
- IHH (Indian hedgehog signaling molecule)
- BCS1L (BCS1 ubiquinol-cytochrome c reductase complex chaperone)
- SCN2A (sodium voltage-gated channel alpha subunit 2)
- ADO (2-aminoethanethiol dioxygenase)
- ATP2B1 (ATPase plasma membrane Ca2+ transporting 1)
- ARC (activity regulated cytoskeleton associated protein)
- SRY (sex determining region Y)
- SCN8A (sodium voltage-gated channel alpha subunit 8)
- PIP (prolactin induced protein)
- ZFY (zinc finger protein Y-linked)
- FGR (FGR proto-oncogene, Src family tyrosine kinase)
- CD4 (CD4 molecule)
- PHYH (phytanoyl-CoA 2-hydroxylase)
- CAD (carbamoyl-phosphate synthetase 2, aspartate transcarbamylase, and dihydroorotase)
- NES (nestin)
- ARV1 (ARV1 fatty acid homeostasis modulator)
- FGF21 (fibroblast growth factor 21)
- MT4 (metallothionein 4)

Set: McDonough syndrome
